Naemorhedus caudatus: curated Gene Ontology annotations
Source: UniProt-GOA
Evidence codes: ISS sequence or structural similarity

mitochondrial inner membrane (cellular component, GO:0005743)
- MT-CYB (Cytochrome b): located in, ISS
